Potassium Channel Activity (GO:0005267)
Homo sapiens, Enrichr library GO Molecular Function 2026

Set type: genes annotated to a Gene Ontology molecular function
Resource: http://www.geneontology.org/

Genes (80):
- GRIK5 (glutamate ionotropic receptor kainate type subunit 5)
- KCNE1 (potassium voltage-gated channel subfamily E regulatory subunit 1)
- P2RX7 (purinergic receptor P2X 7)
- KCNT2 (potassium sodium-activated channel subfamily T member 2)
- KCNC2 (potassium voltage-gated channel subfamily C member 2)
- KCNH8 (potassium voltage-gated channel subfamily H member 8)
- KCNK17 (potassium two pore domain channel subfamily K member 17)
- GRIK1 (glutamate ionotropic receptor kainate type subunit 1)
- KCNMB2 (potassium calcium-activated channel subfamily M regulatory beta subunit 2)
- KCND2 (potassium voltage-gated channel subfamily D member 2)
- KCNK12 (potassium two pore domain channel subfamily K member 12)
- KCNK2 (potassium two pore domain channel subfamily K member 2)
- KCNH2 (potassium voltage-gated channel subfamily H member 2)
- HCN4 (hyperpolarization activated cyclic nucleotide gated potassium channel 4)
- KCNK5 (potassium two pore domain channel subfamily K member 5)
- KCNK18 (potassium two pore domain channel subfamily K member 18)
- KCNK13 (potassium two pore domain channel subfamily K member 13)
- LRRC55 (leucine rich repeat containing 55)
- KCNMB4 (potassium calcium-activated channel subfamily M regulatory beta subunit 4)
- KCNN4 (potassium calcium-activated channel subfamily N member 4)
- KCNQ5 (potassium voltage-gated channel subfamily Q member 5)
- KCNK6 (potassium two pore domain channel subfamily K member 6)
- CCDC51 (coiled-coil domain containing 51)
- KCNH4 (potassium voltage-gated channel subfamily H member 4)
- KCNA6 (potassium voltage-gated channel subfamily A member 6)
- KCNMA1 (potassium calcium-activated channel subfamily M alpha 1)
- KCNK10 (potassium two pore domain channel subfamily K member 10)
- AQP1 (aquaporin 1 (Colton blood group))
- HCN3 (hyperpolarization activated cyclic nucleotide gated potassium channel 3)
- KCNMB1 (potassium calcium-activated channel subfamily M regulatory beta subunit 1)
- HCN1 (hyperpolarization activated cyclic nucleotide gated potassium channel 1)
- KCNA10 (potassium voltage-gated channel subfamily A member 10)
- TMEM38A (transmembrane protein 38A)
- CCT8L2 (chaperonin containing TCP1 subunit 8 like 2)
- MCOLN1 (mucolipin TRP cation channel 1)
- TMEM175 (transmembrane protein 175)
- KCNU1 (potassium calcium-activated channel subfamily U member 1)
- KCNQ1 (potassium voltage-gated channel subfamily Q member 1)
- KCNN2 (potassium calcium-activated channel subfamily N member 2)
- KCNQ2 (potassium voltage-gated channel subfamily Q member 2)
- KCNQ4 (potassium voltage-gated channel subfamily Q member 4)
- TMEM87A (transmembrane protein 87A)
- KCNK1 (potassium two pore domain channel subfamily K member 1)
- KCNB1 (potassium voltage-gated channel subfamily B member 1)
- TMEM43 (transmembrane protein 43)
- PKD2 (polycystin 2, transient receptor potential cation channel)
- LRRC26 (leucine rich repeat containing 26)
- KCNK16 (potassium two pore domain channel subfamily K member 16)
- HCN2 (hyperpolarization activated cyclic nucleotide gated potassium and sodium channel 2)
- LRRC38 (leucine rich repeat containing 38)
- KCNA4 (potassium voltage-gated channel subfamily A member 4)
- KCNQ3 (potassium voltage-gated channel subfamily Q member 3)
- KCNT1 (potassium sodium-activated channel subfamily T member 1)
- MCOLN3 (mucolipin TRP cation channel 3)
- KCNMB3 (potassium calcium-activated channel subfamily M regulatory beta subunit 3)
- KCNK7 (potassium two pore domain channel subfamily K member 7)
- KCNK15 (potassium two pore domain channel subfamily K member 15)
- KCNK9 (potassium two pore domain channel subfamily K member 9)
- ABCC9 (ATP binding cassette subfamily C member 9)
- LRRC52 (leucine rich repeat containing 52)
- KCNJ1 (potassium inwardly rectifying channel subfamily J member 1)
- GRIK2 (glutamate ionotropic receptor kainate type subunit 2)
- GRIK4 (glutamate ionotropic receptor kainate type subunit 4)
- KCNA3 (potassium voltage-gated channel subfamily A member 3)
- KCNC1 (potassium voltage-gated channel subfamily C member 1)
- ABCC8 (ATP binding cassette subfamily C member 8)
- KCNN1 (potassium calcium-activated channel subfamily N member 1)
- KCNA2 (potassium voltage-gated channel subfamily A member 2)
- KCNH3 (potassium voltage-gated channel subfamily H member 3)
- KCNK3 (potassium two pore domain channel subfamily K member 3)
- TMEM38B (transmembrane protein 38B)
- GRIK3 (glutamate ionotropic receptor kainate type subunit 3)
- KCNH5 (potassium voltage-gated channel subfamily H member 5)
- KCNA1 (potassium voltage-gated channel subfamily A member 1)
- KCNK4 (potassium two pore domain channel subfamily K member 4)
- KCNA5 (potassium voltage-gated channel subfamily A member 5)
- KCNC3 (potassium voltage-gated channel subfamily C member 3)
- KCNJ11 (potassium inwardly rectifying channel subfamily J member 11)
- PKD2L1 (polycystin 2 like 1, transient receptor potential cation channel)
- KCNC4 (potassium voltage-gated channel subfamily C member 4)
